E2F3 (E2F transcription factor 3)
Homo sapiens, ChEA3 tissue library, circulatory

Content: genes co-expressed with the factor in samples of this tissue

Co-expressed genes (300):
PSME3, GNB1, TRIP4, DIAPH1, POM121C, CHAMP1, CCNK, EIF3J, HDAC2, UTP3, AKIRIN1, HNRNPUL2, ABITRAM, TOP1, PPP3R1, EIF2AK1, GPATCH4, PTPN1, UBP1, MDC1, PITPNA, SMG7, GPR107, MYD88, POM121,
TAF15, SAP130, RAB7A, STRAP, UBAP2L, ZC3H7A, SCAF4, TTLL4, BRD2, RAC1, PPP2CB, ACTR2, MED14, SRPRA, RCOR1, MARCHF5, SRP72, ARPC5L, SETD1A, TGOLN2, PCBP1, YLPM1, USP14, YY2, MCCC2,
TFCP2, SPRY4, WBP11, RPF1, SRP68, SF3A1, UBE2A, ANKRD11, HSP90AA1, RTN4, HNRNPH3, POLR2A, TRIM26, SP2, MED1, MRFAP1, RBM18, ARF3, DDX42, UPF3B, ZC3H18, EIF5B, CCDC47, PTBP1, MT-CO1,
GORASP2, VAPB, BTN2A1, HNRNPM, TIMM17A, SF1, FUBP3, NOL11, PNN, ABCB1, ABCF1, ATP1B3, PRRC2A, HNRNPD, PDIA3, CHMP4B, PIP5K1A, EIF4G1, CPSF7, GPR75, NOLC1, USB1, YWHAH, TEX261, SPMIP4,
SF3B4, GTPBP4, SZRD1, HNRNPAB, PDIA3P1, DNAJB11, TARDBP, PATL1, CHERP, FOXJ2, YWHAB, BAZ2A, UBQLN4, PIGW, KDM4D, PRPF38B, TATDN2, SETD9, KHDRBS1, SEC16A, SEPHS2, SLBP, BCL9, FCF1P2, PNMA1,
LYAR, PRKCD, TSLIG3B, PPRC1, AP2B1, USP32P3, NKRF, PARP2, ATXN1L, PITPNB, MTF1, PNO1, SAFB, PSME4, ARPC2, IL31RA, SEC63, MAP1LC3B, MIEF1, ATN1, RRAGC, BTG3, CASC3, CTR9, CMTM6,
SLC35A4, SLC7A1, HSPA5, SEC24B, NXF1, SPAG1, UBAP1, TRIM6, RIPK1, KCTD5, CMAS, FUS, FGFBP3, PI4K2A, MSRA, TOR1A, RIPOR1, EIF3A, ANP32B, ATIC, RUMY3, UBE2Z, ISG20L2, PARL, ZNF384,
ODC1, AC243687.1, UBE2K, SUPT6H, RAVER1, HTATSF1, CAMKK2, YKT6, MT-ND4, YWHAZ, CSNK1D, PDSS1, RASSF1, EIF4G3, GSPT1, SERPINB8, RHEB, MICAL2, SYNJ1, NOL7, RAB1A, GGA2, KDM2A, RRS1, HIRIP3,
ARCN1, DCLRE1B, MAML1, ZRSR2, AATF, LTV1, DNMT1, RP11-686D22.3, VTA1, IFNAR2, E2F6, BCOR, MT-CO2, DNAJC2, NIP7, PROSER1, FAF2, TDP2, DAP, RP4-657E11.10, ZNF285BP, MAGOH, TDG, SUPT16H, C16orf46,
VPS37C, USP10, NUFIP1, TAB2, DROSHA, FOXRED2, HNRNPUL2-BSCL2, SNRNP200, RELA, CDK11A, ELF4, SNRPA1, BRCC3, PRDM4, EWSR1, TRIM44, ZBTB2, TMEM120A, FAXC, NUS1, RP11-73M18.2, ADAR, SMPD4, CTC-428G20.1, NLN,
DAG1, PALB2, DDX1, EP400, CTPS1, PPP1R18, PTPRN2, U2AF2, MAFG, CRTC2, CIB1, SF3B2, ARF1, ATP6V0C, RABIF, UBE2D2, BAG3, AC021106.1, PFDN2, DDIAS, ZDHHC5, SBDS, SEC11C, PEA15, FOSL1,
NRDC, ARL2BP, LRRFIP1P1, CCNB3, EIF5, SERP1, STK38, HNRNPA3, SMC1A, ZNF137P, SRCAP, SRM, BNIP3P11, SEC61B, DPM1, SKI, ALKAL1, HBEGF, MEF2D, MED10, ILF3, POLE3, NDUFV2P1, MT-CYB, TERF2
